# retrograde vesicle-mediated transport, Golgi to endoplasmic reticulum

Organism: Candida tropicalis MYA-3404
Source: Gene Ontology annotations
Aspect: biological process
Evidence codes: IEA electronic annotation

The directed movement of substances from the Golgi back to the endoplasmic reticulum, mediated by vesicles bearing specific protein coats such as COPI or COG.

Genes annotated directly (3):
- TIP20 (Tip20p): acts upstream of or within, IEA
- SEC20 (Sec20p): acts upstream of or within, IEA
- CTRG_05230 (coatomer subunit epsilon): acts upstream of or within, IEA

Identifier: GO:0006890
Synonyms: cis-Golgi to rough endoplasmic reticulum transport; cis-Golgi to rough endoplasmic reticulum vesicle-mediated transport; cis-Golgi to rough ER transport; cis-Golgi to rough ER vesicle-mediated transport; retrograde (Golgi to ER) transport; retrograde transport, Golgi to endoplasmic reticulum
Parent terms: is a Golgi vesicle transport
